fibroblast proliferation
Bos taurus, Gene Ontology annotations

The multiplication or reproduction of fibroblast cells, resulting in the expansion of the fibroblast population.

Identifier: GO:0048144
Parent terms: is a cell population proliferation
Aspect: biological process
Evidence codes: IEA electronic annotation

Genes annotated directly (1):
- WNT7B (Wnt family member 7B): involved in, IEA
